microRNA set: Allograft Rejection
Species: Homo sapiens
Database: miEAA, miRPathDB WikiPathways mature

microRNAs (13):
hsa-miR-6124, hsa-miR-1-5p, hsa-miR-106a-5p, hsa-miR-34a-5p, hsa-miR-503-3p, hsa-miR-21-5p, hsa-miR-140-5p, hsa-miR-146a-5p, hsa-miR-224-5p, hsa-miR-145-5p, hsa-miR-29b-3p, hsa-miR-204-5p, hsa-miR-126-3p
